phospholipase C-activating G protein-coupled receptor signaling pathway
Xenopus tropicalis, Gene Ontology annotations

A G protein-coupled receptor signaling pathway in which the signal is transmitted via the activation of phospholipase C (PLC) and a subsequent increase in the intracellular concentration of inositol trisphosphate (IP3) and diacylglycerol (DAG). IP3 regulates the opening of calcium channels in intracellular calcium store, leading to the release of calcium into the cytosol. Calcium and DAG activate protein kinase C (PKC), which in turn activates downstream effectors.

Identifier: GO:0007200
Synonyms: G protein signaling, coupled to IP3 second messenger (phospholipase C activating); G protein signalling, coupled to IP3 second messenger (phospholipase C activating); G-protein coupled receptor signaling pathway coupled to IP3 second messenger; G-protein signaling, coupled to IP3 second messenger (phospholipase C activating); G-protein signalling, coupled to IP3 second messenger (phospholipase C activating); phospholipase C-activating G-protein coupled receptor signaling pathway
Parent terms: is a G protein-coupled receptor signaling pathway
Child terms with annotated genes: phospholipase C-activating G protein-coupled glutamate receptor signaling pathway (2); phospholipase C-activating serotonin receptor signaling pathway (4); phospholipase C-activating dopamine receptor signaling pathway (5)
Aspect: biological process
Evidence codes: IBA biological aspect of ancestor; IEA electronic annotation

Genes annotated directly (1):
- p2ry1 (purinergic receptor P2Y, G-protein coupled, 1): acts upstream of or within, IEA | involved in, IBA

Genes annotated directly: acts upstream of or within, IEA (14):
- plcb2 (phospholipase C beta 2)
- dgkb (diacylglycerol kinase beta)
- dgka (diacylglycerol kinase alpha)
- dgke (diacylglycerol kinase epsilon)
- pth1r (parathyroid hormone 1 receptor)
- gng13 (guanine nucleotide binding protein (G protein), gamma 13)
- dgkh (diacylglycerol kinase, eta)
- crhr1 (corticotropin releasing hormone receptor 1, gene 1)
- p2ry6 (pyrimidinergic receptor P2Y, G-protein coupled, 6)
- dgkk (diacylglycerol kinase kappa)
- dgki (diacylglycerol kinase, iota)
- dgkz (diacylglycerol kinase, zeta)
- dgkd (diacylglycerol kinase delta)
- dgkq (diacylglycerol kinase theta)

Genes annotated directly: involved in, IBA (42):
nmur2, LOC116412386, LOC116407993, adra1d, LOC116407925, c3ar1, nmur1, LOC100490494, LOC116412271, prkd3, LOC100491504, trhr, LOC116408072, LOC101732071, cmklr2, LOC101732960, LOC116412387, adra1a, trhr2, LOC116412269, f2r, LOC108648117, LOC116412268, adra1b, prkd1,
LOC116412385, ptger3, LOC108648060, LOC116412382, fpr3, LOC100491339, ltb4r, c5ar1, LOC100491170, lhcgr, LOC100489149, LOC101731906, gpr139, tgm2, LOC116407926, cmklr1, trhr3

Further genes annotated to more specific terms (11):
htr2c, grm1, drd4, gna11, gna14, drd2, gna15, zng1a, htr2a, grm5, htr2b
